microRNA set: PRKCB
Species: Homo sapiens
Database: miEAA, miRTarBase mature

microRNAs (49):
- hsa-miR-488-5p
- hsa-miR-3180-5p
- hsa-miR-33a-5p
- hsa-miR-300
- hsa-miR-520a-5p
- hsa-miR-3614-5p
- hsa-miR-4659b-3p
- hsa-miR-519d-3p
- hsa-miR-3609
- hsa-miR-3650
- hsa-miR-381-3p
- hsa-miR-1261
- hsa-miR-184
- hsa-miR-93-5p
- hsa-miR-4742-3p
- hsa-miR-6875-3p
- hsa-miR-5590-3p
- hsa-miR-6780a-3p
- hsa-miR-4778-3p
- hsa-miR-17-5p
- hsa-miR-130b-5p
- hsa-miR-4455
- hsa-miR-6867-5p
- hsa-miR-3667-3p
- hsa-miR-4999-5p
- hsa-miR-877-3p
- hsa-miR-525-5p
- hsa-miR-6868-3p
- hsa-miR-526b-3p
- hsa-miR-4718
- hsa-miR-6809-3p
- hsa-miR-106a-5p
- hsa-miR-548ah-5p
- hsa-miR-6734-3p
- hsa-miR-890
- hsa-miR-1248
- hsa-miR-6881-3p
- hsa-miR-4659a-3p
- hsa-miR-106b-5p
- hsa-miR-1537-5p
- hsa-miR-574-5p
- hsa-miR-124-3p
- hsa-miR-627-3p
- hsa-miR-4753-3p
- hsa-miR-142-5p
- hsa-miR-4796-3p
- hsa-miR-20a-5p
- hsa-miR-6074
- hsa-miR-20b-5p
